activation of meiosis involved in egg activation
Mus musculus, Gene Ontology annotations

Any process that starts the inactive process of meiosis in an egg after the egg has been fertilized or physiologically activated. Eggs generally arrest in meiosis and complete the process after activation.

Identifier: GO:0060466
Synonyms: resumption of meiosis involved in egg activation
Parent terms: is a activation of meiosis; part of egg activation
Aspect: biological process
Evidence codes: IDA direct assay; IMP mutant phenotype

Genes annotated directly (3):
- Camk2b (calcium/calmodulin-dependent protein kinase II, beta): acts upstream of or within, IMP PMID:9882483
- Npr2 (natriuretic peptide receptor 2): involved in, IMP PMID:22987720; IMP PMID:23065701; IMP PMID:26522847
- Plcb1 (phospholipase C, beta 1): involved in, IDA PMID:14499343
